Organism: Gallus gallus
Source: Gene Ontology annotations
Aspect: biological process
Evidence codes: IBA biological aspect of ancestor; IEA electronic annotation

Genes annotated directly (3):
- LDAH: involved in, IBA
- PNPLA2 (patatin like phospholipase domain containing 2): involved in, IBA
- RAB18 (RAB18, member RAS oncogene family): involved in, IBA

Genes annotated directly: involved in, IEA (4):
- AUP1
- CIDEC (cell death inducing DFFA like effector c)
- LOC107057318 (uncharacterized LOC107057318)
- PPID (peptidylprolyl isomerase D)

Further genes annotated to more specific terms (9):
CDS1 CDS2 CIDEA DAB2IP MOSPD2 PISD PLIN2 SQLE ZFYVE1

GO term: lipid droplet organization
A process that is carried out at the cellular level which results in the assembly, arrangement of constituent parts, or disassembly of a lipid particle.
Identifier: GO:0034389
Synonyms: adiposome organization; lipid body organization; lipid particle organisation; lipid particle organization
Parent terms: is a organelle organization
Child terms with annotated genes: lipid droplet formation (9); lipid droplet fusion (3); lipid droplet disassembly (2)
